Organism: Homo sapiens
Source: Harmonizome dataset Pathway Commons Protein-Protein Interactions
Set type: interacting protein
Association: protein-protein associations from low-throughput or high-throughput protein-protein interaction data
Measurement: association by data aggregation

Genes (2):
CYCS, NRF1

Set: COX18
COX18 cytochrome c oxidase assembly factor. This gene encodes a cytochrome c oxidase assembly protein. The encoded protein is essential for integral membrane protein insertion into the mitochondrial inner membrane. It is also required for cytochrome c oxidase assembly and activity. Alternative splicing results in multiple transcript variants. [provided by RefSeq, Jul 2014] (NCBI Entrez Gene Database, 285521)
Link: http://www.ncbi.nlm.nih.gov/gene/285521
